# positive regulation of glucose mediated signaling pathway

Organism: Mus musculus
Source: Gene Ontology annotations
Aspect: biological process
Evidence codes: IEA electronic annotation; ISO sequence orthology

Any process that activates or increases the frequency, rate or extent of glucose mediated signaling pathway.

Genes annotated directly (3):
- Smarcb1 (SWI/SNF related BAF chromatin remodeling complex subunit B1): involved in, IEA; ISO
- Smarca4 (SWI/SNF related, matrix associated, actin dependent regulator of chromatin, subfamily a, member 4): involved in, IEA; ISO
- Pih1d1 (PIH1 domain containing 1): involved in, IEA; ISO

Identifier: GO:1902661
Synonyms: positive regulation of glucose mediated signalling; up regulation of glucose mediated signaling pathway; up regulation of glucose mediated signalling; up-regulation of glucose mediated signaling pathway; up-regulation of glucose mediated signalling; upregulation of glucose mediated signaling pathway
Parent terms: is a positive regulation of signal transduction; is a regulation of glucose mediated signaling pathway
Regulates: positively regulates glucose mediated signaling pathway
